Inh L1-6 SST NPY (Sst Chodl), allen brain
Homo sapiens, Human Reference Atlas ASCT+B tables

Located in: Primary motor cortex
Organ: allen brain
References: Bakken, Trygve E et al. 2021. “Comparative Cellular Analysis of Motor Cortex in Human, Marmoset and Mouse.” Nature 598 (7879): 111–19. https://doi.org/10.1038/s41586-021-03465-8.; https://doi.org/10.1038/s41586-021-03465-8

Gene markers (1):
- NPY (neuropeptide Y)
